Disease: cataract 36
Species: Rattus norvegicus
Database: Alliance of Genome Resources disease annotations
Description: A cataract that has material basis in homozygous mutation in the TDRD7 gene on chromosome 9q22.33.
Identifier: DOID:0110247
Synonyms: autosomal recessive congenital cataract 4; CATC4; CTRCT36; TDRD7-RELATED DISORDER
Parent terms: is a autosomal recessive disease; is a cataract
Evidence codes: IEA electronic annotation

Associated genes (1):
- Tdrd7 (tudor domain containing 7): implicated via orthology, IEA based on TDRD7 (Hsa)
